Drug targets in DrugBank (Homo sapiens), drug, status and target genes

alpha-maltotriose (experimental): AMY2B
Evinacumab (approved): ANGPTL3
Tannic acid (approved): ANO1
MDX-1303 (status not stated): ANTXR2, ANTXR1
Ethanolamine (experimental): ANXA3
K201 free base (experimental): ANXA5
L-Alpha-Glycerophosphorylserine (experimental): ANXA5
L-thioproline (experimental): ANXA5
sn-glycero-3-phosphoethanolamine (experimental): ANXA5
6-hydroxydopa quinone (experimental): AOC3
PXS-4728A free base (status not stated): AOC3
BIS-1,2-{[(Z)-2CARBOXY-2-METHYL-1,3-DIOXANE]-5-YLOXYCARBONYL}-PIPERAZINE (experimental): APCS
Bis-1,2-{[(Z)-2-carboxy-2-methyl-1,3-dioxane]-5-yloxycarbamoyl}-ethane (experimental): APCS
Methyl 4,6-O-[(1R)-1-carboxyethylidene]-beta-D-galactopyranoside (experimental): APCS
Miridesap (status not stated): APCS
APX-3330 (status not stated): APEX1
Azelaprag (status not stated): APLNR
Mipomersen (approved): APOB
Volanesorsen (approved): APOC3
LJP 1082 (status not stated): APOH
Aducanumab (approved): APP
Affitope AD01 (status not stated): APP
CAD106 (status not stated): APP
Deferoxamine (approved): APP
Dimercaprol (approved): APP
Edonerpic (status not stated): APP
Florbetaben F-18 (approved): APP
Florbetapir F-18 (approved): APP
Flutemetamol (18F) (approved): APP
Gantenerumab (status not stated): APP
L-methionine (R)-S-oxide (experimental): APP
Lecanemab (approved): APP
Mito-4509 (status not stated): APP
PTI-110 (status not stated): APP
Phenserine (status not stated): APP, ACHE, BCHE
Tetrathiomolybdate (status not stated): APP
Tramiprosate (status not stated): APP
Valiltramiprosate (status not stated): APP
5-O-phosphono-alpha-D-ribofuranosyl diphosphate (approved, experimental): APRT, HPRT1, UCKL1
5H-pyrrolo[3,2-d]pyrimidin-4-amine (experimental): APRT
